microRNA set: GO0006359 regulation of transcription from rna polymerase iii promoter
Species: Homo sapiens
Database: miEAA, miRWalk GO mature

microRNAs (18):
- hsa-let-7b-5p
- hsa-miR-124-3p
- hsa-miR-146a-5p
- hsa-miR-15a-5p
- hsa-miR-16-5p
- hsa-miR-181a-5p
- hsa-miR-186-5p
- hsa-miR-192-5p
- hsa-miR-193b-3p
- hsa-miR-21-5p
- hsa-miR-212-3p
- hsa-miR-215-5p
- hsa-miR-24-3p
- hsa-miR-26b-5p
- hsa-miR-335-5p
- hsa-miR-484
- hsa-miR-93-5p
- hsa-miR-99b-3p
